# mitochondrial pyruvate carrier deficiency

Organism: Drosophila melanogaster
Source: Alliance of Genome Resources disease annotations
Evidence codes: IEA electronic annotation

A mitochondrial metabolism disease that is characterized by delayed psychomotor development and lactic acidosis with a normal lactate/pyruvate ratio resulting from impaired mitochondrial pyruvate oxidation and has material basis in homozygous mutation in the BRP44L gene on chromosome 6q27.

Associated genes (1):
- Mpc1 (Mitochondrial pyruvate carrier): implicated via orthology, IEA based on MPC1 (Hsa) | implicated, CEA (Mpc1<1>) PMID:28812582; CEA (P{KK102734}unspecified) PMID:28812582; CEA (Mpc1<1>|Mpc1<2>) PMID:22628558

Identifier: DOID:0080363
Synonyms: MPC1-RELATED CONDITION; MPYCD
Parent terms: is a autosomal recessive disease; is a lactic acidosis; is a mitochondrial metabolism disease; is a Pyruvate Metabolism, Inborn Errors; is a Psychomotor Disorders
